# spermatheca

Organism: Drosophila melanogaster
Source: Alliance of Genome Resources curated wild-type expression

Mushroom-shaped organ consisting of a capsule surrounded by secretory cells, connected to the dorsal side of the uterus by a slender duct, which protrudes into the capsule to form an introvert (Heifetz and Rivlin, 2010; Mayhew and Merritt, 2013; McQueen et al., 2022). The capsule is lined by a sclerotized cuticular intima (Mayhew and Merritt, 2013), which is produced by the secretory cells (Miller, 1950; McQueen et al., 2022). Each secretory cell wraps around a specialized cuticle-like structure called an end-apparatus, which is connected to the intima by a duct (Mayhew and Merritt, 2013). Sperm is stored in this organ after mating; it stores fewer sperm that the seminal recepticle, but retains them for a longer period of time (Heifetz and Rivlin, 2010; McQueen et al., 2022). There are two spermathecae per female (Heifetz and Rivlin, 2010; Mayhew and Merritt, 2013; McQueen et al., 2022).

Genes expressed here (46):
- eca (eclair): (adult stage, immunohistochemistry) PMID:22554671
- bai (baiser): (adult stage, immunohistochemistry) PMID:22554671
- p24-2 (p24-related-2): (adult stage, immunohistochemistry) PMID:22554671
- Drs (Drosomycin): (adult stage, microarray) PMID:19453766
- Spn38F (Serpin 38F): (adult stage, western) PMID:15979005
- Rab11 (Rab11): (adult stage, immunohistochemistry) PMID:19039786
- loj (logjam): (adult stage, immunohistochemistry) PMID:22554671
- per (period): (adult stage, in situ reporter) PMID:10842219
- gcm (glial cells missing): (adult stage, in situ reporter) PMID:27886257; (adult stage, RT-PCR) PMID:27886257
- Octbeta2R (Octopamine beta2 receptor): (adult stage, in situ reporter) PMID:25743690; (adult stage, in situ reporter) PMID:25353988; 1 more
- Hr39 (Hormone receptor-like in 39): (adult stage, in situ reporter) PMID:18077584; (adult stage, RNA in situ) PMID:18077584
- CG17239 (uncharacterized protein): (adult stage, microarray) PMID:19453766
- tim (timeless): (adult stage, in situ reporter) PMID:10842219
- Send1 (Spermathecal endopeptidase 1): (adult stage, RT-PCR) PMID:19453766; (adult stage, in situ reporter) PMID:22087073; 1 more
- lectin-46Ca (lectin-46Ca): (adult stage, western) PMID:15979005
- msopa (male-specific opa containing gene): (adult stage, western) PMID:15979005
- abd-A (abdominal A): (pharate adult stage, in situ reporter) PMID:16319117
- Spn28F (Serpin 28F): (adult stage, western) PMID:15979005
- subdued (subdued): (adult stage, in situ reporter) PMID:25505177
- Abd-B (Abdominal B): (pharate adult stage, in situ reporter) PMID:16319117
- CG31681 (uncharacterized protein): (adult stage, microarray) PMID:19453766
- Spn77Bc (Serpin 77Bc): (adult stage, western) PMID:15979005
- Prip (prip): (adult stage, RNA in situ) PMID:15056610
- Acp62F (Accessory gland protein 62F): (adult stage, western) PMID:15979005
- CG17234 (uncharacterized protein): (adult stage, microarray) PMID:19453766
- Yp2 (Yolk protein 2): (adult stage, microarray) PMID:19453766
- Lgr3 (Leucine-rich repeat-containing G protein-coupled receptor 3): (adult stage, RT-PCR) PMID:25064813
- SPR (Sex peptide receptor): (adult stage, immunohistochemistry) PMID:18066048; (adult stage, immunohistochemistry) PMID:22658598
- Yp1 (Yolk protein 1): (adult stage, microarray) PMID:19453766
- Adh (Alcohol dehydrogenase): (adult stage, microarray) PMID:19453766
- Met (Methoprene-tolerant): (adult stage, in situ reporter) PMID:28522854
- Irk2 (Inwardly rectifying potassium channel 2): (adult stage, RNA in situ) PMID:16169954
- ERp60 (Endoplasmic reticulum p60): (adult stage, microarray) PMID:19453766
- CrebA (Cyclic-AMP response element binding protein A): (adult stage, in situ reporter) PMID:9178009
- Acp29AB (Accessory gland protein 29AB): (adult stage, western) PMID:18757944
- CG18628 (uncharacterized protein): (adult stage, RT-PCR) PMID:19453766
- Yp3 (Yolk protein 3): (adult stage, microarray) PMID:19453766
- Send2 (Spermathecal endopeptidase 2): (adult stage, microarray) PMID:19453766; (adult stage, in situ reporter) PMID:22087073
- p24-1 (p24-related-1): (adult stage, immunohistochemistry) PMID:22554671
- CG30371 (uncharacterized protein): (adult stage, microarray) PMID:19453766
- rk (rickets): (adult stage, in situ reporter) PMID:22209908
- CG9308 (uncharacterized protein): (adult stage, immunohistochemistry) PMID:22554671
- Octbeta3R (Octopamine beta3 receptor): (adult stage, RT-PCR) PMID:25353988
- CG32834 (uncharacterized protein): (adult stage, microarray) PMID:19453766
- Acp36DE (Accessory gland protein 36DE): (adult stage, western) PMID:15979005; (adult stage, western) PMID:12939382
- dsx (doublesex): (adult stage, in situ reporter) PMID:20454565

Further genes annotated to more specific terms (2):
- yin (yin)
- PDZ-GEF (PDZ domain-containing guanine nucleotide exchange factor)

Identifier: FBbt:00004921
Synonyms: spermathecum
Parent terms: is a epithelial tube; is a female reproductive gland; is a sperm storage organ
Child terms with annotated genes: spermathecal duct (2)
